ribosome binding
Macaca mulatta, Gene Ontology annotations

Binding to a ribosome.

Identifier: GO:0043022
Parent terms: is a ribonucleoprotein complex binding
Child terms with annotated genes: ribosomal large subunit binding (18); ribosomal small subunit binding (16); mitochondrial ribosome binding (11)
Aspect: molecular function
Evidence codes: IBA biological aspect of ancestor; IEA electronic annotation

Genes annotated directly (5):
- RACK1 (receptor for activated C kinase 1): enables, IEA; IBA
- SRP72 (signal recognition particle 72): contributes to, IBA; IEA
- SRP68 (signal recognition particle 68): contributes to, IEA
- NAA15 (N-alpha-acetyltransferase 15, NatA auxiliary subunit): enables, IEA | contributes to, IEA
- NAA10 (N-alpha-acetyltransferase 10, NatA catalytic subunit): contributes to, IEA

Genes annotated directly: enables, IEA (42):
- FMR1 (Fragile X messenger ribonucleoprotein 1)
- LETM2 (leucine zipper and EF-hand containing transmembrane protein 2)
- NAA16 (N-alpha-acetyltransferase 16, NatA auxiliary subunit)
- IFRD2 (interferon related developmental regulator 2)
- TMCO1 (transmembrane and coiled-coil domains 1)
- DHX9 (DExH-box helicase 9)
- SERBP1 (SERPINE1 mRNA binding protein 1)
- OLA1 (Obg like ATPase 1)
- TTC5 (tetratricopeptide repeat domain 5)
- LOC714226 (BOS complex subunit NOMO1)
- SEC61G (SEC61 translocon subunit gamma)
- RICTOR (RPTOR independent companion of MTOR complex 2)
- A0A5F7ZAL9
- ZC3H12A (zinc finger CCCH-type containing 12A)
- EIF2A (eukaryotic translation initiation factor 2A)
- EIF6 (eukaryotic translation initiation factor 6)
- TMEM147 (transmembrane protein 147)
- HSPA5 (heat shock protein family A (Hsp70) member 5)
- SBDS (SBDS ribosome maturation factor)
- CCDC47 (coiled-coil domain containing 47)
- YTHDF3 (YTH N6-methyladenosine RNA binding protein F3)
- NCLN (nicalin)
- SLFN5 (schlafen family member 5)
- EIF3K (eukaryotic translation initiation factor 3 subunit K)
- GUF1 (GTP binding elongation factor GUF1)
- MTOR (mechanistic target of rapamycin kinase)
- IGHMBP2 (immunoglobulin mu DNA binding protein 2)
- GEMIN5 (gem nuclear organelle associated protein 5)
- LETMD1 (LETM1 domain containing 1)
- SEC61B (SEC61 translocon subunit beta)
- SPCS1 (signal peptidase complex subunit 1)
- EIF5A2 (eukaryotic translation initiation factor 5A2)
- BAG6 (BAG cochaperone 6)
- UNK (unk zinc finger)
- PYM1 (PYM homolog 1, exon junction complex associated factor)
- SLFN12L (schlafen family member 12 like)
- EIF5A (eukaryotic translation initiation factor 5A)
- PELO (pelota mRNA surveillance and ribosome rescue factor)
- SLFN12 (schlafen family member 12)
- LETM1 (leucine zipper and EF-hand containing transmembrane protein 1)
- MAP3K20 (mitogen-activated protein kinase kinase kinase 20)
- YTHDF1 (YTH N6-methyladenosine RNA binding protein F1)

Genes annotated directly: enables, IBA; IEA (6):
- DNAJC2 (DnaJ heat shock protein family (Hsp40) member C2)
- EEF2 (eukaryotic translation elongation factor 2)
- EIF2S1 (eukaryotic translation initiation factor 2 subunit alpha)
- SEC61A1 (SEC61 translocon subunit alpha 1)
- SHFL (shiftless antiviral inhibitor of ribosomal frameshifting)
- SLFN14 (schlafen family member 14)

Genes annotated directly: enables, IBA (9):
CPEB1, CPEB2, CPEB3, CPEB4, DAP, DAPL1, EFL1, GTPBP6, ZNF598

Further genes annotated to more specific terms (35):
- OXA1L (OXA1L mitochondrial inner membrane protein)
- NMD3 (NMD3 ribosome export adaptor)
- CPSF6 (cleavage and polyadenylation specific factor 6)
- MTIF3 (mitochondrial translational initiation factor 3)
- RBFA (ribosome binding factor A)
- GTPBP10 (GTP binding protein 10)
- MPV17L2 (MPV17 mitochondrial inner membrane protein like 2)
- TACO1 (translational activator of cytochrome c oxidase I)
- UQCC5 (ubiquinol-cytochrome c reductase complex assembly factor 5)
- EIF1 (eukaryotic translation initiation factor 1)
- ABCE1 (ATP binding cassette subfamily E member 1)
- MRM2 (mitochondrial rRNA methyltransferase 2)
- ERAL1 (Era like 12S mitochondrial rRNA chaperone 1)
- MALSU1 (mitochondrial assembly of ribosomal large subunit 1)
- MRRF (mitochondrial ribosome recycling factor)
- LARP1 (La ribonucleoprotein 1, translational regulator)
- G3BP1 (G3BP stress granule assembly factor 1)
- A0A1D5QBC4
- NEMF (nuclear export mediator factor)
- DHX29 (DExH-box helicase 29)
- UNG (uracil DNA glycosylase)
- DENR (density regulated re-initiation and release factor)
- DDX3X (DEAD-box helicase 3 X-linked)
- TMEM223 (transmembrane protein 223)
- LTN1 (listerin E3 ubiquitin protein ligase 1)
- NPM1 (nucleophosmin 1)
- ZNF574 (zinc finger protein 574)
- MTG2 (mitochondrial ribosome associated GTPase 2)
- MTRFR (mitochondrial translation release factor in rescue)
- DHX33 (DEAH-box helicase 33)
- MTERF4 (mitochondrial transcription termination factor 4)
- EIF1B (eukaryotic translation initiation factor 1B)
- USP16 (ubiquitin specific peptidase 16)
- PTCD3 (pentatricopeptide repeat domain 3)
- F7D2W5
